# deaminase activity

Organism: Nakaseomyces glabratus CBS 138
Source: Gene Ontology annotations
Aspect: molecular function
Evidence codes: IEA electronic annotation

Catalysis of the removal of an amino group from a substrate, producing a substituted or nonsubstituted ammonia (NH4+/NH2R).

Genes annotated directly (2):
- CAGL0G07425g: enables, IEA
- CAGL0J05984g: enables, IEA

Further genes annotated to more specific terms (3):
- CAGL0A00847g
- CAGL0H02893g
- CAGL0H07733g

Identifier: GO:0019239
Parent terms: is a hydrolase activity, acting on carbon-nitrogen (but not peptide) bonds
Child terms with annotated genes: adenosine deaminase activity (2); adenosine-phosphate deaminase activity (1)
